Relations of Homo sapiens OR2K2 in curated interaction databases, through Pathway Commons

OR2K2 interacts with AK1 (BioGRID) [PMID 33961781]; CHMP4A (BioGRID) [PMID 33961781]; EFHD2 (BioGRID) [PMID 33961781]; NME2P1 (IntAct/BioGRID) [PMID 26186194, 28514442, 33961781]; PAK1 (IntAct/BioGRID) [PMID 28514442, 33961781]; RNF123 (BioGRID) [PMID 29676528].